microRNA set: CTD-2325P2.4
Species: Homo sapiens
Database: miEAA, NPInter mature

microRNAs (1):
- hsa-miR-106a-3p
